Organism: Caenorhabditis elegans
Source: Alliance of Genome Resources disease annotations
Evidence codes: IEA electronic annotation

Associated genes (1):
- coa-7 (Cytochrome c oxidase assembly factor 7 homolog): implicated via orthology, IEA based on COA7 (Hsa), Coa7 (Dme)

Disease: autosomal recessive spinocerebellar ataxia with axonal neuropathy 3
An autosomal recessive cerebellar ataxia characterized by onset of slowly progressive axonal peripheral neuropathy in the first decade of life, evident in distal muscle weakness and atrophy and distal sensory impairment, followed by cerebellar ataxia and atrophy that has material basis in homozygous or compound heterozygous mutation in the COA7 gene on chromosome 1p32.3.
Identifier: DOID:0070465
Synonyms: COA7-RELATED CONDITION; SCAN3; spinocerebellar ataxia with axonal neuropathy 3; spinocerebellar ataxia with axonal neuropathy type 3
Parent terms: is a Autosomal Recessive Spinocerebellar Ataxia with Axonal Neuropathy
